# Myofibroma

Organism: Homo sapiens
Source: Harmonizome dataset DISEASES Text-mining Gene-Disease Association Evidence Scores 2025
Set type: disease
Association: gene-disease associations from automated text-mining of biomedical literature
Measurement: association by text-mining

Genes (83):
- CALD1 (caldesmon 1)
- CD34 (CD34 molecule)
- PDGFRB (platelet derived growth factor receptor beta)
- C3orf62 (chromosome 3 open reading frame 62)
- CD99L2 (CD99 molecule like 2)
- ICA1L (islet cell autoantigen 1 like)
- CD99 (CD99 molecule (Xg blood group))
- MYOG (myogenin)
- STAT6 (signal transducer and activator of transcription 6)
- MED12 (mediator complex subunit 12)
- USP6 (ubiquitin specific peptidase 6)
- PECAM1 (platelet and endothelial cell adhesion molecule 1)
- NOTCH3 (notch receptor 3)
- ETV6 (ETS variant transcription factor 6)
- NTRK3 (neurotrophic receptor tyrosine kinase 3)
- RELA (RELA proto-oncogene, NF-kB subunit)
- VGLL2 (vestigial like family member 2)
- SOX10 (SRY-box transcription factor 10)
- CD68 (CD68 molecule)
- CTNNB1 (catenin beta 1)
- SPECC1L (sperm antigen with calponin homology and coiled-coil domains 1 like)
- NTRK1 (neurotrophic receptor tyrosine kinase 1)
- NCOA2 (nuclear receptor coactivator 2)
- HMGA2 (high mobility group AT-hook 2)
- TLE1 (TLE family member 1, transcriptional corepressor)
- MYOD1 (myogenic differentiation 1)
- CITED1 (Cbp/p300 interacting transactivator with ED-rich tail 1)
- MDM2 (MDM2 proto-oncogene)
- NAB2 (NGFI-A binding protein 2)
- KIT (KIT proto-oncogene, receptor tyrosine kinase)
- ALK (ALK receptor tyrosine kinase)
- PDGFB (platelet derived growth factor subunit B)
- RPS6KC1 (ribosomal protein S6 kinase C1)
- PGR (progesterone receptor)
- FNBP4 (formin binding protein 4)
- EWSR1 (EWS RNA binding protein 1)
- CD1A (CD1a molecule)
- TLL2 (tolloid like 2)
- MB (myoglobin)
- NOTCH2 (notch receptor 2)
- ANO1 (anoctamin 1)
- PTPRG (protein tyrosine phosphatase receptor type G)
- GFAP (glial fibrillary acidic protein)
- WT1 (WT1 transcription factor)
- MME (membrane metalloendopeptidase)
- MYH10 (myosin heavy chain 10)
- CD1E (CD1e molecule)
- ENO2 (enolase 2)
- GLMN (glomulin)
- PLAG1 (PLAG1 zinc finger)
- CD1B (CD1b molecule)
- ESR1 (estrogen receptor 1)
- MITF (melanocyte inducing transcription factor)
- BRAF (B-Raf proto-oncogene, serine/threonine kinase)
- MYH9 (myosin heavy chain 9)
- NUTM2B (NUT family member 2B)
- RETREG2 (reticulophagy regulator family member 2)
- BCL2 (BCL2 apoptosis regulator)
- TP53 (tumor protein p53)
- FH (fumarate hydratase)
- SRF (serum response factor)
- CD1C (CD1c molecule)
- MOCS2 (molybdenum cofactor synthesis 2)
- CRTC1 (CREB regulated transcription coactivator 1)
- CAMTA1 (calmodulin binding transcription activator 1)
- TPM3 (tropomyosin 3)
- ACTA1 (actin alpha 1, skeletal muscle)
- PDGFRA (platelet derived growth factor receptor alpha)
- NFKBIE (NFKB inhibitor epsilon)
- ROS1 (ROS proto-oncogene 1, receptor tyrosine kinase)
- CD1D (CD1d molecule)
- GLI1 (GLI family zinc finger 1)
- CALB2 (calbindin 2)
- SMARCB1 (SWI/SNF related BAF chromatin remodeling complex subunit B1)
- MYH14 (myosin heavy chain 14)
- CDK4 (cyclin dependent kinase 4)
- NCOA4 (nuclear receptor coactivator 4)
- PSMB9 (proteasome 20S subunit beta 9)
- FN1 (fibronectin 1)
- SSX1 (SSX family member 1)
- NF1 (neurofibromin 1)
- COL1A1 (collagen type I alpha 1 chain)
- SATB2 (SATB homeobox 2)
